NAD(P)HX epimerase activity
Gallus gallus, Gene Ontology annotations

Catalysis of the reactions: (6R)-NADHX = (6S)-NADHX and (6R)-NADPHX = (6S)-NADPHX.

Identifier: GO:0052856
Parent terms: is a racemase and epimerase activity
Aspect: molecular function
Evidence codes: IBA biological aspect of ancestor; IEA electronic annotation

Genes annotated directly (2):
- YJEFN3 (YjeF N-terminal domain containing 3): enables, IBA
- APOA1BP (apolipoprotein A-I binding protein): enables, IEA; IBA
